Organism: Homo sapiens
Source: SMPDB, Enrichment Map gene sets

Genes (29):
CYP2U1 CYP2B6 CYP2J2 PLA2G4B ALOX5 PTGIS PTGDS AKR1C3 CYP4A11 ALOX12 LTA4H CYP2C8 GGT1 ALOX12B PRXL2B PTGS1 PTGS2 CYP4F2 EPHX2 CYP2E1 ALOX15B GPX1 CYP4F3 LTC4S CYP4F8
PTGES TBXAS1 CBR1 ALOX15

Pathway: Valdecoxib Action Pathway
Identifier: SMP0000116
